# positive regulation of triglyceride biosynthetic process

Organism: Caenorhabditis elegans
Source: Gene Ontology annotations
Aspect: biological process
Evidence codes: ISS sequence or structural similarity

Any process that increases the rate, frequency, or extent of triglyceride biosynthesis. Triglyceride biosynthesis is the collection of chemical reactions and pathways resulting in the formation of triglyceride, any triester of glycerol.

Genes annotated directly (2):
- nepr-1 (Nuclear envelope phosphatase-regulatory subunit 1 homolog;Transmembrane protein 188): involved in, ISS
- cnep-1 (CTD nuclear envelope phosphatase 1 homolog): involved in, ISS

Identifier: GO:0010867
Synonyms: positive regulation of triacylglycerol biosynthetic process
Parent terms: is a regulation of triglyceride biosynthetic process; is a positive regulation of lipid biosynthetic process; is a positive regulation of triglyceride metabolic process
Regulates: positively regulates triglyceride biosynthetic process
